microRNA set: RDH16
Species: Homo sapiens
Database: miEAA, miRTarBase mature

microRNAs (1):
- hsa-miR-7-5p
